# dolichyl-phosphate beta-D-mannosyltransferase activity

Organism: Gallus gallus
Source: Gene Ontology annotations
Aspect: molecular function
Evidence codes: IBA biological aspect of ancestor; IEA electronic annotation

Catalysis of the reaction: GDP-mannose + dolichyl phosphate = GDP + dolichyl D-mannosyl phosphate.

Genes annotated directly (1):
- DPM1 (dolichyl-phosphate mannosyltransferase subunit 1, catalytic): enables, IEA; IBA

Identifier: GO:0004582
Synonyms: dolichol-phosphate-mannose synthase activity; DPM synthase activity
Parent terms: is a mannosyltransferase activity
